Organism: Homo sapiens
Source: Harmonizome dataset HuGE Navigator Gene-Phenotype Associations
Set type: phenotype
Association: gene-phenotype associations by automated GWAS curation
Measurement: genetic association by text-mining

Genes (534):
A2M, ABCA1, ABCA4, ABCB1, ABCC6, ABCC9, ABCG1, ABCG2, ABCG5, ABCG8, ABO, ACE, ACTA1, ADAM17, ADAM8, ADAMTS1, ADAMTS13, ADAMTS17, ADAMTS7, ADD1, ADH1B, ADH1C, ADIPOQ, ADORA1, ADORA3,
ADRA2B, ADRA2C, ADRB1, ADRB2, ADRB3, AGER, AGT, AGTR1, AGTR2, AKAP10, AKT1, ALDH2, ALMS1, ALOX12, ALOX12B, ALOX15, ALOX5, ALOX5AP, AMPD1, ANGPT1, ANXA5, AP3B1, APEX1, APOA1, APOA4,
APOA5, APOB, APOC1, APOC3, APOE, AQP10, AR, ARG1, ATP2B1, ATR, AVPR1A, BCAP29, BDKRB2, BPI, BRAP, BRCA1, BRCA2, BRINP3, BTN2A1, C12orf43, C3, C4A, C4B, C5, CACNA1C,
CALM1, CARD8, CASP1, CASR, CBS, CCL11, CCL19, CCL2, CCL21, CCL5, CCR2, CCR5, CD14, CD36, CD93, CDC73, CDCP1, CDH13, CDKN1A, CDKN1B, CDKN1C, CDKN2A, CDKN2B, CDKN2B-AS1, CELSR2,
CETP, CFH, CHAT, CHRM2, CIITA, CILP2, CLEC16A, CNNM2, CNR1, CNR2, COG2, COL1A1, COL3A1, COL4A1, COL4A2, COMT, CP, CPB2, CPT1B, CPT2, CR1, CRP, CSF2, CST3, CTLA4,
CTSG, CUBN, CX3CR1, CXADR, CXCL12, CXCL16, CXCL8, CXCR1, CXCR2, CYBA, CYBRD1, CYP11B2, CYP17A1, CYP1A2, CYP24A1, CYP27B1, CYP2B6, CYP2C19, CYP2C8, CYP2C9, CYP2J2, CYP3A4, CYP3A5, CYP4A11, CYP4F2,
CYP7A1, DAB2IP, DCC, DCLRE1C, DDAH1, DDAH2, DDX39B, DISC1, DMXL2, DNASE1, DPP4, DRD1, EDN1, EIF2AK2, ELANE, ELOVL2, ELOVL4, ELOVL5, ENO1, ENPP1, EPHX1, EPO, ESR1, ESR2, F11,
F12, F13A1, F13B, F2, F2R, F3, F5, F7, F8, F9, FABP1, FABP2, FADS2, FAS, FCAR, FCN1, FCN2, FCN3, FCRLB, FEN1, FGA, FGB, FGF2, FGG, FSTL4,
FTO, FXN, GAS6, GATA4, GC, GCKR, GCLC, GCLM, GHRL, GHSR, GJA4, GJA5, GNAS, GNB3, GOSR2, GP1BA, GP6, GPX1, GRK5, GRM8, GSTCD, GSTM1, GSTP1, GSTT1, HEATR5B,
HFE, HIF1A, HLA-B, HLA-DPB2, HLA-DQA1, HLA-DQB1, HLA-DRB1, HMGCR, HMOX1, HNF1A, HNRNPUL1, HP, HPS1, HPSE, HTR2A, ICAM1, IFNG, IGF1, IL10, IL12B, IL17F, IL18, IL18BP, IL1A, IL1B,
IL1R1, IL1RN, IL23R, IL33, IL33R, IL36RN, IL38, IL4, IL4R, IL6, IL6ST, ILF3, INSIG1, INSIG2, INSR, IRF5, IRS1, ITGA2, ITGA2B, ITGA3, ITGA4, ITGAE, ITGB1, ITGB2, ITGB3,
ITIH3, JAK2, JCAD, KCNE1, KCNE2, KCNJ11, KCNMA1, KCNMB1, KCNN4, KCNQ1, KDR, KIF6, KIR2DL1, KIR2DL2, KIR2DL3, KIR2DS1, KLF14, KRT5, KRT74, LAMA3, LBP, LCAT, LDLR, LDLRAP1, LEPR,
LGALS1, LGALS14, LGALS2, LIG4, LIPA, LIPC, LIPG, LPA, LPAL2, LPL, LRP1, LRP2, LRP6, LRP8, LRPAP1, LTA, LTA4H, LTB, LY6G5B, MAPT, MBL2, MC4R, MCM10, MDM2, MED12L,
MEF2A, MEFV, MGP, MIA3, MIF, MIR146A, MIR149, MIR196A2, MIR218-2, MIR499A, MKI67, MLF1, MLXIPL, MMP1, MMP10, MMP12, MMP2, MMP3, MMP7, MMP9, MOK, MPO, MRAS, MRE11, MRPS6,
MT-ND2, MTAP, MTHFD1L, MTHFR, MTNR1A, MTR, MTTP, MYB, MYH15, MYOM3, NAMPT, NCAN, NFKB1, NFKBIA, NFKBIL1, NHEJ1, NOS1, NOS1AP, NOS3, NPPA, NPR1, NPR2, NQO1, NR1I2, NR3C1,
NR3C2, OLR1, OR13G1, OR2A25, P2RX6, P2RY1, P2RY11, P2RY12, P2RY2, PAFAH1B1, PALLD, PARP1, PBX4, PCSK9, PDCD1, PDE4D, PDE8B, PDX1, PECAM1, PGLYRP2, PHACTR1, PIK3C2G, PITX2, PLA2G2A, PLA2G4A,
PLA2G7, PLAT, PLAU, PLAUR, PLG, POLL, POLM, PON1, PON2, PON3, PPARA, PPARG, PPIA, PRKDC, PRKG1, PROCR, PRORP, PROS1, PROZ, PRRC2A, PSMA6, PSRC1, PTGES, PTGIS, PTGS1,
PTGS2, PTX3, RAD50, REN, RET, RETN, ROS1, RPLP0P4, S1PR1, SAA1, SCARB1, SCN5A, SCNN1B, SELE, SELP, SELPLG, SEMA3F, SERPINA1, SERPINA3, SERPINA9, SERPINB8, SERPINC1, SERPINE1, SERPINF2, SGIP1,
SH2B1, SH2B3, SHBG, SIRT1, SLC22A3, SLC26A8, SLC2A9, SLC39A7, SLC5A3, SLC6A18, SLC6A4, SLCO1B1, SMARCA4, SMTN, SNX19, SOAT1, SOD2, SOD3, SORT1, SPP1, SREBF2, STRN, TAF1, TAF3, TAS2R50,
TBXA2R, TBXAS1, TCF21, TERT, TF, TFAM, TGFB1, TH, THBD, THBS1, THBS2, THBS4, THPO, TIMP1, TIMP2, TIMP3, TLL1, TLR2, TLR4, TM6SF2, TMPRSS11B, TNF, TNFRSF1A, TNFRSF1B, TNFRSF4,
TNFSF4, TNFSF8, TOX, TP53, TPO, TRIB1, TRPC4, TUBB1, UCP2, UCP3, UGT1A1, UTS2, VAMP8, VCAM1, VDR, VEGFA, VEGFC, VKORC1, VTI1A, VWF, WARS1, WDR12, WDR31, WDR36, WDR55,
WRN, XRCC3, XRCC4, XRCC5, XRCC6, ZFHX3, ZNF132, ZNF202, ZNF627

Set: Myocardial Infarction
Xref MGI. (Human Disease Ontology, DOID_5844)
